# T cell:Liver

Organism: Homo sapiens
Source: Enrichr library CellMarker Augmented 2021
Set type: marker genes of a cell type
Resource: http://biocc.hrbmu.edu.cn/CellMarker/

Genes (15):
- CD244 (CD244 molecule)
- CD27 (CD27 molecule)
- CD28 (CD28 molecule)
- CD3D (CD3 delta subunit of T-cell receptor complex)
- CD3E (CD3 epsilon subunit of T-cell receptor complex)
- CD3G (CD3 gamma subunit of T-cell receptor complex)
- CD4 (CD4 molecule)
- CD58 (CD58 molecule)
- CD7 (CD7 molecule)
- CD8A (CD8 subunit alpha)
- IL2RA (interleukin 2 receptor subunit alpha)
- PDCD1 (programmed cell death 1)
- PTPRC (protein tyrosine phosphatase receptor type C)
- TRA (T cell receptor alpha locus)
- TRB (T cell receptor beta locus)
